Organism: Homo sapiens
Source: Enrichr library Reactome 2022
Set type: genes taking part in a curated pathway
Resource: https://reactome.org/download-data

Genes (9):
- ABCA3 (ATP binding cassette subfamily A member 3)
- CSF2RA (colony stimulating factor 2 receptor subunit alpha)
- CSF2RB (colony stimulating factor 2 receptor subunit beta)
- SFTPA1 (surfactant protein A1)
- SFTPA2 (surfactant protein A2)
- SFTPB (surfactant protein B)
- SFTPC (surfactant protein C)
- SFTPD (surfactant protein D)
- SLC34A2 (solute carrier family 34 member 2)

Gene set: Diseases Associated With Surfactant Metabolism R-HSA-5687613
